Set: PMC3573729-nl3042917 Si 005.xlsx-OWY Overlap With ANOVA-ORKIN NMYC MYCN
Species: Homo sapiens
Database: Enrichr library Rummagene transcription factors
Study: PMC3573729
Set type: gene sets mined from supplementary tables of open-access papers
Resource: https://rummagene.com/

Genes (157):
ACRBP, ACTB, ADPGK, AGO2, ALAD, ALDH3A2, AMPD2, AMT, ANKRD17, ANKRD49, APBB3, APOBR, ARRB2, ARRDC4, ATP1A1, BAZ2A, BCAT2, BLOC1S3, BRD3, BUB1, CAMK2G, CCDC106, CCDC86, CCNL1, CDC25B,
CDC42EP3, CDIN1, CDK5RAP3, CEBPB, CEP78, CFDP1, CIART, CMTR1, CORO1C, CRTAP, CSTF2, CTBP2, CTBS, CYP51A1, DAAM1, DAPK1, DCLRE1A, DDX42, DGKZ, DUSP6, DYRK1B, EVC, EXT2, FBXL5, FBXO36,
FHOD1, FNDC3B, FTH1, FTSJ3, FUBP1, GART, GCN1, GGA2, GORASP1, GPR135, GRWD1, HCFC1, HNRNPDL, HSP90AB1, HSP90AB3P, HYAL2, IMPA2, INSIG1, ITPR3, KCNAB2, KIAA0319L, KSR1, L3HYPDH, LRRC56, MACROH2A1,
MIB1, MRPL16, MTCH1, MTHFD1, MTMR7, MYH9, NCOA1, NDE1, NDUFAF7, NFRKB, NHERF1, NIP7, NOB1, NPEPL1, ODF2, OSBPL8, P4HA2, P4HB, PCBP2, PCLAF, PDRG1, PIGL, PKD1, PPM1F, PRKACA,
PRMT3, RAB24, RAB27A, RAB30, RAD9A, RASSF1, RBBP6, RBKS, RCBTB2, RNASEH2A, RPN2, RPP38, RPS20, RRS1, RSAD1, SAFB2, SASH1, SCNN1A, SCPEP1, SDAD1, SDC1, SFXN5, SH3TC1, SKIL, SLC20A2,
SLC25A37, SLC30A7, SLC6A6, SLC6A9, SMAD7, SMC6, SNX30, SPRED2, SS18, TAF1C, TKT, TMC8, TMEM102, TNK2, TPP2, TPR, TRIM33, TRPS1, TTC21A, UBE3B, UHRF1, USP15, VAMP1, WNK1, WWP1,
XPO6, ZBTB45, ZDHHC9, ZKSCAN1, ZMYND12, ZNF106, ZNF341
